# Oligodendrocyte, Spinal cord

Organism: Mus musculus
Source: CellMarker 2.0
Tissue: Spinal cord
Condition: normal

Marker genes (8):
- Apod (apolipoprotein D): experiment (PMID 32690972)
- Cldn11 (claudin 11): experiment (PMID 32690972)
- Mbp (myelin basic protein): experiment (PMID 34588430)
- Opalin (oligodendrocytic myelin paranodal and inner loop protein): review (PMID 34132743)
- Pde4b (phosphodiesterase 4B, cAMP specific): experiment (PMID 32690972)
- Plp1 (proteolipid protein (myelin) 1): experiment (PMID 32690972); review (PMID 34132743)
- Ptgd: experiment (PMID 32690972)
- Slc24a2 (solute carrier family 24 (sodium/potassium/calcium exchanger), member 2): experiment (PMID 32690972)

Cell Ontology: CL:0000128
Papers: Single-cell analysis of the cellular heterogeneity and interactions in the injured mouse spinal cord. The Journal of experimental medicine 2021 (PMID 34132743) | Cell type prioritization in single-cell data. Nature biotechnology 2020 (PMID 32690972) | A harmonized atlas of mouse spinal cord cell types and their spatial organization. Nature communications 2021 (PMID 34588430)
